Disease: glucose transporter type 1 deficiency syndrome
Species: Saccharomyces cerevisiae S288C
Database: Alliance of Genome Resources disease annotations
Description: A glucose metabolism disease characterized by deficient glucose transport over the blood-brain barrier and reduced glucose availability in the central nervous system that has material basis in mutation in the SLC2A1 gene on chromosome 1p34.2.
Identifier: DOID:0070560
Synonyms: Glucose transport defect, blood-brain barrier; glucose transporter protein syndrome; Glucose transporter type1 (GLUT-1) deficiency; GLUT1 deficiency syndrome; GLUT1DS; PROGRESSIVE EXTRAPYRAMIDAL MOVEMENT DISORDER
Parent terms: is a autosomal genetic disease; is a syndrome; is a glucose metabolism disease
Child terms with annotated genes: glucose transporter type 1 deficiency syndrome 1 (2); dystonia 9 (2); glucose transporter type 1 deficiency syndrome 2 (2)
Evidence codes: IEA electronic annotation

Associated genes (2):
- VPS73 (putative sugar transporter): implicated via orthology, IEA based on SLC2A1 (Hsa)
- VVS1 (Vvs1p): implicated via orthology, IEA based on SLC2A1 (Hsa)
